Organism: Caenorhabditis elegans
Source: Gene Ontology annotations
Aspect: molecular function
Evidence codes: IEA electronic annotation

Genes annotated directly (1):
- nth-1 (Endonuclease III homolog): enables, IEA

Further genes annotated to more specific terms (1):
ung-1

GO term: DNA N-glycosylase activity
Catalysis of the removal of damaged bases by cleaving the N-C1' glycosidic bond between the target damaged DNA base and the deoxyribose sugar. The reaction releases a free base and leaves an apurinic/apyrimidinic (AP) site.
Identifier: GO:0019104
Synonyms: DNA glycosylase activity
Parent terms: is a hydrolase activity, hydrolyzing N-glycosyl compounds; is a catalytic activity, acting on DNA
Child terms with annotated genes: oxidized base lesion DNA N-glycosylase activity (1); deaminated base DNA N-glycosylase activity (1)
